proximal medullary amacrine neuron Pm1
Drosophila melanogaster, Alliance of Genome Resources curated wild-type expression

Proximal medullary wide-field amacrine neuron that branches as it enters the proximal side of the medulla and forms broad terminal arbors, with mixed pre- and post-synaptic terminals, mainly in medulla layer M9 (Fischbach and Dittrich, 1989; Morante and Desplan, 2008).

Identifier: FBbt:00003833
Synonyms: Pm1
Parent terms: is a adult optic lobe neuron; is a proximal medullary amacrine neuron; is a Notch OFF hemilineage secondary neuron; is a optic lobe wide-field columnar neuron

Genes expressed here (1):
- ChAT (Choline acetyltransferase): (adult stage, in situ reporter) PMID:21120933
